Organism: Mus musculus
Source: miEAA, miRTarBase mature

microRNAs (12):
- mmu-miR-24-3p
- mmu-miR-696
- mmu-miR-466k
- mmu-miR-466f
- mmu-miR-466n-5p
- mmu-miR-466l-5p
- mmu-miR-466d-5p
- mmu-miR-669m-5p
- mmu-miR-466h-5p
- mmu-miR-466i-5p
- mmu-miR-466j
- mmu-miR-466m-5p

microRNA set: Slc25a12
